Organism: Homo sapiens
Source: Alliance of Genome Resources disease annotations
Evidence codes: IAGP association of genotype and phenotype

Associated genes (1):
- SUN5 (Sad1 and UNC84 domain containing 5): implicated, IAGP

Disease: spermatogenic failure 16
A male infertility due to acephalic spermatozoa that is characterized by autosomal recessive inheritance of acephalic spermatozoa that has material basis in mutation in the SUN5 gene on chromosome 20q11.
Identifier: DOID:0070184
Synonyms: SPGF16
Parent terms: is a autosomal recessive disease; is a male infertility due to acephalic spermatozoa
